Modulation of Chemical Synaptic Transmission (GO:0050804)
Homo sapiens, Enrichr library GO Biological Process 2026

Set type: genes annotated to a Gene Ontology biological process
Resource: http://www.geneontology.org/

Genes (144):
- C1QL1 (complement C1q like 1)
- DLGAP4 (DLG associated protein 4)
- LRP8 (LDL receptor related protein 8)
- HOMER1 (homer scaffold protein 1)
- HCRT (hypocretin neuropeptide precursor)
- BTBD9 (BTB domain containing 9)
- NLGN2 (neuroligin 2)
- CBLN3 (cerebellin 3 precursor)
- C1QTNF3 (C1q and TNF related 3)
- GRM3 (glutamate metabotropic receptor 3)
- CBLN4 (cerebellin 4 precursor)
- ADIPOQ (adiponectin, C1Q and collagen domain containing)
- NMU (neuromedin U)
- CLSTN3 (calsyntenin 3)
- SORCS3 (sortilin related VPS10 domain containing receptor 3)
- MEF2C (myocyte enhancer factor 2C)
- SLC6A9 (solute carrier family 6 member 9)
- GRIK3 (glutamate ionotropic receptor kainate type subunit 3)
- CHRNA5 (cholinergic receptor nicotinic alpha 5 subunit)
- GRIK2 (glutamate ionotropic receptor kainate type subunit 2)
- APP (amyloid beta precursor protein)
- SNCAIP (synuclein alpha interacting protein)
- CHRNA1 (cholinergic receptor nicotinic alpha 1 subunit)
- ATP1A2 (ATPase Na+/K+ transporting subunit alpha 2)
- BDNF (brain derived neurotrophic factor)
- MAPK8IP2 (mitogen-activated protein kinase 8 interacting protein 2)
- FER1L5 (fer-1 like family member 5)
- CDK5 (cyclin dependent kinase 5)
- NPAS4 (neuronal PAS domain protein 4)
- DLGAP3 (DLG associated protein 3)
- IGSF21 (immunoglobin superfamily member 21)
- SLC8A3 (solute carrier family 8 member A3)
- ABR (ABR activator of RhoGEF and GTPase)
- NLGN1 (neuroligin 1)
- NLGN3 (neuroligin 3)
- HOMER2 (homer scaffold protein 2)
- EIF4EBP2 (eukaryotic translation initiation factor 4E binding protein 2)
- MCTP2 (multiple C2 and transmembrane domain containing 2)
- DLGAP2 (DLG associated protein 2)
- ADAM22 (ADAM metallopeptidase domain 22)
- C1QL2 (complement C1q like 2)
- DRD2 (dopamine receptor D2)
- C1QL3 (complement C1q like 3)
- IQSEC2 (IQ motif and Sec7 domain ArfGEF 2)
- KCTD13 (potassium channel tetramerization domain containing 13)
- NLGN4X (neuroligin 4 X-linked)
- BCR (BCR activator of RhoGEF and GTPase)
- NRG3 (neuregulin 3)
- AGER (advanced glycosylation end-product specific receptor)
- DYSF (dysferlin)
- CHRNA2 (cholinergic receptor nicotinic alpha 2 subunit)
- TRIO (trio Rho guanine nucleotide exchange factor)
- LRRC4C (leucine rich repeat containing 4C)
- PLCL2 (phospholipase C like 2)
- CPLX4 (complexin 4)
- SLC8A2 (solute carrier family 8 member A2)
- FMR1 (fragile X messenger ribonucleoprotein 1)
- SYT1 (synaptotagmin 1)
- USP46 (ubiquitin specific peptidase 46)
- GRIK4 (glutamate ionotropic receptor kainate type subunit 4)
- GRM5 (glutamate metabotropic receptor 5)
- MCTP1 (multiple C2 and transmembrane domain containing 1)
- RIMS1 (regulating synaptic membrane exocytosis 1)
- CACNA1B (calcium voltage-gated channel subunit alpha1 B)
- C1QL4 (complement C1q like 4)
- GRID1 (glutamate ionotropic receptor delta type subunit 1)
- TMEM108 (transmembrane protein 108)
- FXR1 (FMR1 autosomal homolog 1)
- CHRNB3 (cholinergic receptor nicotinic beta 3 subunit)
- GRIA3 (glutamate ionotropic receptor AMPA type subunit 3)
- CAMK2A (calcium/calmodulin dependent protein kinase II alpha)
- PTEN (phosphatase and tensin homolog)
- GRM8 (glutamate metabotropic receptor 8)
- CLSTN2 (calsyntenin 2)
- SYN3 (synapsin III)
- PXK (PX domain containing serine/threonine kinase like)
- GRIN3B (glutamate ionotropic receptor NMDA type subunit 3B)
- CLN3 (CLN3 lysosomal/endosomal transmembrane protein, battenin)
- TSPOAP1 (TSPO associated protein 1)
- TNF (tumor necrosis factor)
- CLSTN1 (calsyntenin 1)
- NGF (nerve growth factor)
- CPLX3 (complexin 3)
- CHRNB2 (cholinergic receptor nicotinic beta 2 subunit)
- ITGB1 (integrin subunit beta 1)
- OPHN1 (oligophrenin 1)
- PPP3CA (protein phosphatase 3 catalytic subunit alpha)
- CPLX2 (complexin 2)
- OTOF (otoferlin)
- DLG4 (discs large MAGUK scaffold protein 4)
- PLPPR4 (phospholipid phosphatase related 4)
- GRIA4 (glutamate ionotropic receptor AMPA type subunit 4)
- BSN (bassoon presynaptic cytomatrix protein)
- MYOF (myoferlin)
- NTF3 (neurotrophin 3)
- CHRNB4 (cholinergic receptor nicotinic beta 4 subunit)
- GRIA2 (glutamate ionotropic receptor AMPA type subunit 2)
- GRIK5 (glutamate ionotropic receptor kainate type subunit 5)
- LGI1 (leucine rich glioma inactivated 1)
- ADAM23 (ADAM metallopeptidase domain 23)
- ARC (activity regulated cytoskeleton associated protein)
- LRRC4 (leucine rich repeat containing 4)
- HOMER3 (homer scaffold protein 3)
- CNTNAP4 (contactin associated protein family member 4)
- CHRNA7 (cholinergic receptor nicotinic alpha 7 subunit)
- GRM7 (glutamate metabotropic receptor 7)
- CPLX1 (complexin 1)
- CDKL5 (cyclin dependent kinase like 5)
- GRIA1 (glutamate ionotropic receptor AMPA type subunit 1)
- UNC13A (unc-13 homolog A)
- RNF167 (ring finger protein 167)
- KCNK2 (potassium two pore domain channel subfamily K member 2)
- GRM2 (glutamate metabotropic receptor 2)
- GRIK1 (glutamate ionotropic receptor kainate type subunit 1)
- CACNA1A (calcium voltage-gated channel subunit alpha1 A)
- BAIAP3 (BAI1 associated protein 3)
- GSK3B (glycogen synthase kinase 3 beta)
- IL1B (interleukin 1 beta)
- ARRB2 (arrestin beta 2)
- GRM1 (glutamate metabotropic receptor 1)
- GRM4 (glutamate metabotropic receptor 4)
- CBLN1 (cerebellin 1 precursor)
- NTF4 (neurotrophin 4)
- SLC4A8 (solute carrier family 4 member 8)
- PLCL1 (phospholipase C like 1 (inactive))
- KCNMB4 (potassium calcium-activated channel subfamily M regulatory beta subunit 4)
- GRIN3A (glutamate ionotropic receptor NMDA type subunit 3A)
- DLGAP1 (DLG associated protein 1)
- STX1B (syntaxin 1B)
- GRID2 (glutamate ionotropic receptor delta type subunit 2)
- TPRG1L (tumor protein p63 regulated 1 like)
- SLC38A1 (solute carrier family 38 member 1)
- SLC12A2 (solute carrier family 12 member 2)
- CX3CR1 (C-X3-C motif chemokine receptor 1)
- RELN (reelin)
- PRKN (parkin RBR E3 ubiquitin protein ligase)
- CASK (calcium/calmodulin dependent serine protein kinase)
- CBLN2 (cerebellin 2 precursor)
- CHRNA3 (cholinergic receptor nicotinic alpha 3 subunit)
- SYN1 (synapsin I)
- CHRNA4 (cholinergic receptor nicotinic alpha 4 subunit)
- CHRNA6 (cholinergic receptor nicotinic alpha 6 subunit)
- LRRK2 (leucine rich repeat kinase 2)
- GRM6 (glutamate metabotropic receptor 6)
